Organism: Mus musculus
Source: miEAA, GO Annotations indirect mature

microRNAs (5):
mmu-miR-138-5p, mmu-miR-24-3p, mmu-miR-335-5p, mmu-miR-34b-3p, mmu-miR-449a-3p

microRNA set: glucose catabolic process to lactate via pyruvate (GO:0019661)
